Alkaptonuria
Homo sapiens, Enrichr library Rare Diseases AutoRIF ARCHS4 Predictions

Set type: genes associated with a disease
Resource: https://amp.pharm.mssm.edu/geneshot/

Genes (200):
HPD, PGLYRP2, POR, HP, OSGIN1, ORM1, TFR2, INHBC, CYP2C9, LRG1, C1RL, PCK2, C9, ASGR2, HPX, ACSM5, HPR, HSD17B6, CFH, ASGR1, ALDH4A1, UPB1, FMO3, SLC25A47, C8A,
CFHR3, CFHR2, CYP2E1, APOH, CES1, FGL1, CYP2D6, CYP4A22, PIPOX, MLXIPL, CFHR1, SERPINF2, SLC22A1, ABCG8, BHMT2, SLCO1B1, GRAMD1A, FETUB, HGD, F7, HAO1, CYP8B1, FGA, RBP5, ADH6,
FGB, ITIH4, F5, AOX1, CPB2, TMPRSS6, F12, APOF, F2, ABCB4, CYP2B6, DMGDH, SLC27A5, RDH16, PLGLB2, SERPINA4, GJB1, UGT1A4, ACOT12, HYAL1, GBP7, FMO5, TDO2, VTN, AMBP,
BAAT, HAO2, ORM2, CYP4F3, BCL3, FGG, GLYATL1, C4B, GCKR, MBL2, PROC, ANGPTL3, ARG1, PRODH2, SERPINC1, CFHR4, PLG, SERPINA11, SAA4, UGT1A1, GC, SERPINA1, ABCC6, C8B, UGT2B4,
C4A, ACSM2A, MTND4P20, LPA, ADI1, UROC1, MASP2, RP5-966M1.6, SARDH, SLC38A3, AGT, AKR1C4, AMDHD1, C6, EHHADH, G6PC1, ADH1A, ACOX2, ITIH1, ACAA1, DPYS, PON1, C3, C4BPB, ABCG5,
ANG, A1BG, C2, NR1I2, APOA5, CPN2, HGFAC, NINJ1, APCS, CYP4A11, ABCB11, APOC4, HPN, OGFR, IGFALS, UGT2B7, CFB, UGT2B15, GYS2, SLC10A1, SLC22A7, AGXT, AGXT2, AZGP1P1, ADH1C,
GLYCTK, UGT1A3, SLC67A1, FTCD, VNN1, APOC3, F11, SDS, UGT1A9, CYP2C8, C3P1, ALB, RGN, SERPINA10, SERPIND1, MST1, CPN1, APOC1, APOC2, HRG, MAT1A, UGT2B10, APOC4-APOC2, KNG1, GLYAT,
EPHX1, TF, GRN, FCN2, SEC16B, GNMT, C4BPA, SLC22A10, ITIH3, ACSM2B, PAH, AFM, OTC, SHMT1, CFHR5, F9, HAAO, F13B, SLC2A2, A1CF, BHMT, RP4-608O15.3, TAT, ADH4, CYP2A6
